CRIK (citron rho-interacting serine/threonine kinase)
Homo sapiens, KEA3, The Kinase Library library

Content: substrates predicted from peptide-array kinase motifs

Predicted substrates (808):
MIER1, KAT6A, PRKAG2, RSBN1, DLG5, USP24, USP35, EDC3, FHIP1B, MADD, RARG, IRF2BPL, IQGAP3, PDS5B, WDHD1, CDKN1B, PLCB3, ALPK3, PRICKLE3, GABRB1, LRPAP1, RGS18, ZNF800, TMEM163, DUSP7,
GPATCH8, TRPV5, IRF2BP1, SPEG, EI24, DMAP1, HIRA, EHBP1L1, H2BC14, RNF111, SNURF, SLX9, KNL1, GPBP1L1, CHKB, EBAG9, EPB41L4A, PLXNB1, TOP2B, CDK12, MAST2, ANK1, KCNJ16, SKI, PABIR1,
CHUK, PCGF2, MYO5A, RAB27A, RPL13, H2BC5, PYGL, H2BC12, JMJD6, RRAD, H1-5, PCM1, GNA13, TTC39B, CASR, HIVEP1, ANKS1A, CBX4, PRRC2B, SMC5, PRKD2, MVD, SRCAP, ZNF518A, PLD1,
CRACD, PHACTR4, PAK6, PTGFRN, CBFA2T2, OSBPL5, H2BC11, DCAF10, NOP56, ARHGAP19, DSP, BRWD1, TJP2, NOP2, NCOR1, ATR, SLC4A4, CIC, H2BC8, PHETA1, LLGL2, ZNF212, SUCO, PLEC, SH3PXD2A,
KCNJ1, CTBP1, EPRS1, SLC18B1, SASH1, MTUS1, THEMIS2, DLC1, IRF2BP2, RAP1GAP, INCENP, ITPKB, MYD88, SOX9, AANAT, FHOD1, PATJ, ARHGEF26, FBXO41, CREBZF, SEMA6B, ARHGAP20, SAP30L, ATAD2, DR1,
OPRM1, EOMES, CLASP1, PDCD4, FOXO3, SAMSN1, COMMD3-BMI1, EXD2, ALYREF, GPRIN3, TAF15, PEAK1, MPIG6B, ILDR1, RAP1GAP2, RHOA, MAST1, SCAF1, DSG3, ELF3, REPS2, SBSPON, PROM2, RPS6, GPR15,
KMT2D, SMCHD1, SPATA18, KMT2A, IER2, NT5C, GRK7, OSBPL10, SHKBP1, GOLGA8M, FRMD4B, KCNH2, H2BC26, GOLGA4, RNF208, WNK1, DLGAP4, DDX54, GALNT5, FLNA, ZNF444, GRIN1, FAM13A, PPP1R3G, PARP8,
NUFIP2, HMGXB4, AFF2, SIK3, CDK17, FCHO1, CCDC88A, ASH1L, MAP3K2, SYDE1, BAG6, PYGB, GTF3C1, URI1, DISP2, STK11IP, BSN, SRRM2, SIPA1L1, CREBBP, MYO9B, SGIP1, CEP170, CTDP1, CHEK1,
TP53BP1, PYGM, CTNNB1, CENPA, RUFY1, MATR3, GAB2, FOXO1, UBE2O, GPR174, GRM7, INF2, LIMCH1, ZBTB44, RBM15B, DPYSL2, CDKN1A, ZC3H11B, AKNA, ZNF512B, LIN9, NCAPD3, PRKD3, GPBP1, MARK3,
PRRT3, BRD1, MICAL3, PABIR2, H2BC13, RAP1B, H2BC9, MAST4, KIF4A, PPDPF, PHB2, TNNI3, MACF1, TRAK1, RUVBL2, TWIST1, LARP4B, PHF3, LYAR, CCDC120, FAM53B, WBP1, SUN1, SRSF2, SF1,
AEBP2, RAB44, IQGAP2, TRPS1, CHMP7, SRSF11, MAPT, RIPK1, RASAL3, CDC42BPA, MAP3K11, DONSON, DLG1, RAPGEF2, SCYL1, H2BC3, UBR5, BTK, ZDHHC5, GOLGA8T, DENND4A, LURAP1, POM121C, EIF4G1, BCOR,
DAPK3, TBC1D1, COPB1, BMP2K, SLC6A15, CTR9, ZNF318, LYST, PWWP2B, HERC2, CRYBG3, TRPC1, CD74, TRIM33, SRGAP3, MCTP2, FHOD3, CDK11B, RNF10, TCF20, TRIM2, RASGRP2, SUPT6H, ZNF106, HK2,
CDK18, MAST3, SELENON, LBR, TNS3, PACS1, NOLC1, SHTN1, SENP7, NFATC4, EPS15L1, CABLES1, RNF157, HDGFL2, USP37, ZNF609, ATL2, PFKFB2, KLF2, H2BC7, NDRG1, KANK1, MCM9, CGB5, RBM10,
KSR2, GRAMD1B, URB1, GATA2, GOLGA8H, FOXO4, EGFR, NDRG2, PARD3, SETD1A, UHRF1, METTL1, NES, KCNK9, KIF13B, CLK1, WDR4, MYBBP1A, KCNK5, USP13, KLF4, SRF, DDX3X, EFNB2, CDR2L,
NELFA, CLK4, RASSF1, DAAM2, NSMCE4A, AGAP3, PRM2, H2BC15, MORC3, PELI1, PHF14, ZRANB1, MTSS1, KIF27, MARK2, PPP1R12C, MLXIPL, ABI1, ATXN7L2, KCNN2, BRCA1, SH2D3A, ZRANB2, SPN, LDB1,
PIANP, TATDN2, HSD17B11, TP53RK, ATF1, SNRPA1, GON4L, TERF2IP, NCBP1, RWDD2B, MYO18A, MYCBP2, SPECC1L, PITPNM3, ESR1, AKAP12, ARFGEF3, PTOV1, DEPDC5, SRRM1, NGEF, CCAR2, ILK, PHF6, UBA1,
LARP1B, ARHGAP21, ZNF687, THOC2, CCDC138, RAPGEF6, INO80E, H2BC18, CABLES2, EIF2AK2, FOXG1, PTPRF, YTHDC1, TRIM17, DDX41, TOP2A, MAZ, PANK4, PAN3, CCDC61, TFB1M, FBXW7, PFAS, FOXP1, AURKB,
PHLDB2, TRA2A, BAD, IRS1, CASKIN2, PHRF1, RFX7, CDC25A, DMXL1, YJU2B, GRWD1, CEP128, PRRC2C, NHSL3, BMAL1, SIAH1, PATL1, S1PR1, DGAT1, PLPP7, POU5F1, SECISBP2L, ORAI1, MARK1, PREP,
STK4, SENP2, TOPBP1, TBC1D30, SON, MCOLN2, P2RY2, CDC26, SUN2, ARHGAP22, SLC9A1, PITPNC1, BOD1L1, MDM2, PRDM2, OCLN, MYO5B, PPP1R8, ATG16L2, ATOSB, RAB27B, CGB8, LRCH3, REPS1, DSN1,
GAS7, SIK2, MICALL1, PTPN14, CDC25B, LEMD2, ARHGAP39, MEPCE, RABEP1, ZFC3H1, CHORDC1, GNPDA1, SEPTIN1, ERBB2, WDR81, KIAA1217, RECQL4, ADAM22, IL1A, EYA1, ITGA6, PLEKHG2, KCNMB4, TRA2B, BDP1,
MYCT1, LRRFIP1, CGB3, SRSF10, MAP3K7, ERRFI1, KDM3B, XPC, PDE3B, PDE3A, IWS1, SMARCAD1, TAL1, SAXO6, NLGN2, DENND1B, GMFB, HELLS, NYAP2, CHD1, RPL15, GOLGA8J, SETD2, PBRM1, MAPKAP1,
ESR2, HUWE1, RAB11FIP4, SLC4A1, RTN4, TMEM201, GABRB3, RARA, PHC3, DRD3, PPM1H, SYTL1, NUP93, IKBKE, SRSF3, IBTK, GOLGA3, NSD2, RIMS1, ARHGEF17, PPP1R11, LIMK2, METAP2, TASOR, PPP1R1A,
PDAP1, PPARGC1A, NEDD4L, ARHGAP25, GARRE1, CDK11A, PANK2, CCNYL1, PRKACB, AKAP13, ADCY5, PREX1, APAF1, CEP170B, LARP1, SF3B1, PTPN12, LRFN1, HNRNPU, LIMK1, ANKRD33B, SALL3, MIIP, CUX1, CDCA2,
TNIK, WWC3, CA9, AMOTL1, SLC4A2, H2BC6, SAP30, LAG3, EP400, ATF7, SCAF11, APOBEC3G, DRD2, PIP5K1C, ARID4B, STK3, HCN4, TSC2, PPP1R1B, MLPH, ULK1, MARK4, MYO3A, TBX21, JADE2,
UCKL1, CAMKK2, SYMPK, CNOT12, STIM1, MAP4K4, POM121, NHS, TXNRD3, BAHD1, HID1, CTNND1, P4HA1, GPATCH2, INTS3, TCOF1, AKAP9, BICD1, GTF2I, IRAG2, RPL34, NUDC, ATXN1, TTN, IRAG1,
BABAM1, MBOAT2, ZFP91, ZC3HAV1, IRS2, GOLGA8K, AURKC, NEBL, MASTL, NOS3, CBFA2T3, DOT1L, RNF19A, CHERP, PIGB, BEGAIN, CASKIN1, RBM17, RPS7, RHBDF2, CLIC6, MGA, PKD2, NCOA6, RYR2,
CCDC86, POU2F1, APOBEC3B, RACGAP1, PAK3, RALA, MKI67, TNS1, PYGO2, PRPF38B, APC, ATF7-NPFF, H2BC4, ARHGAP11A, TBC1D4, UBR4, PRR36, SORBS2, PPP1R1C, KAZN, MSANTD4, SLC8B1, LYL1, RBM34, TOR4A,
DUSP9, CLK2, ERCC6L2, CRACDL, WDR43, SLA2, CLK3, TRIM3, MLLT3, RGS3, SLBP, VASP, DENND2C, PRKD1, GLI2, KRCC1, PPP1R18, PPIP5K2, SRBD1, NEO1, MINK1, ARHGAP27, CDCA7, NCAPH, SKP2,
GAS2L1, H2BC12L, MIDEAS, CTDSPL2, NET1, PAWR, ASPHD1, ZC3H18, ZC3H13, CAMKK1, KMT2B, KIAA1671, LMO7, RAB11FIP3, HBP1, CDK13, FLII, MYL11, ALKBH5, AFDN, BNIP3, ZFR, EMSY, PPP1R12A, OBSCN,
AICDA, KIF7, SCAP, ADRB1, REM2, SGO2, PLEKHA3, FRYL, SLC66A2, KIF23, CDK14, ALOX5, ITCH, NUMA1, FGF2, IRS4, SRSF12, SAPCD2, BRWD3, CAMK2A, CGNL1, HEXD, POU2F3, H2BC10, ARID4A,
PCNX1, RREB1, SASH3, AKT1S1, HEATR3, SMARCC2, ERMP1, ARHGAP45, DGKZ, PCF11, NFKB2, PTPDC1, CHD8, NADK, MN1, CD244, EP300, PHF20, EHMT2, MVB12B, STK24, ABLIM3, SUPT16H, IL2RA, SH2B3,
NFATC2, CBARP, KDM5A, CCPG1, ZMYM4, BRAF, HSPB1, GTF2F1, NCOR2, SMARCC1, BRD2, PPP1R12B, ADGRG7, H2BC21, SP100, ANKRD26, AFAP1L1, CAAP1, CASP9, RFX5, RASGRF2, WNK4, APTX, BMI1, RELA,
THRAP3, EZH2, FKBP15, ATRX, THOC5, FTSJ3, HSF1, SLITRK4
